Curated Gene Ontology annotations of one organism
Evidence codes: EXP inferred from experiment; IDA direct assay; ISS sequence or structural similarity

extracellular region (cellular component, GO:0005576)
- C0HJV3 (Cytoinsectotoxin-2a): located in, EXP PMID:27287558
- C0HJV8 (Met-lysine-1b): located in, EXP PMID:27287558
- B3EWF2 (Latartoxin-1a): located in, EXP PMID:27287558; located in, EXP PMID:23088912
- B3EWF5 (Latartoxin-2b): located in, EXP PMID:23088912; located in, EXP PMID:27287558
- cit 1-5 (M-zodatoxin-Lt8e): located in, EXP PMID:27287558; located in, ISS PMID:18215128
- Q1ELU3 (M-zodatoxin-Lt3a): located in, EXP PMID:16735513; located in, EXP PMID:23093034; located in, EXP PMID:27287558
- Q1ELU9 (M-zodatoxin-Lt5a): located in, EXP PMID:16735513; located in, EXP PMID:27287558
- cit 1-3 (M-zodatoxin-Lt8c): located in, EXP PMID:27287558; located in, ISS PMID:18215128
- Q1ELU0 (M-zodatoxin-Lt2b): located in, EXP PMID:27287558
- cit 1-1 (M-zodatoxin-Lt8a): located in, IDA PMID:18215128; located in, EXP PMID:27287558
- Q1ELV0 (M-zodatoxin-Lt7a): located in, EXP PMID:16735513; located in, EXP PMID:27287558
- cit 1-4 (M-zodatoxin-Lt8d): located in, EXP PMID:27287558; located in, ISS PMID:18215128
- B3EWF6 (Latartoxin-2c): located in, EXP PMID:27287558; located in, EXP PMID:23088912
- Q1ELT9 (M-zodatoxin-Lt1a): located in, EXP PMID:16735513; located in, EXP PMID:27287558
- Q1ELU1 (M-zodatoxin-Lt2a): located in, EXP PMID:16735513; located in, EXP PMID:27287558
- Q1ELU8 (M-zodatoxin-Lt6a/b): located in, EXP PMID:16735513; located in, EXP PMID:27287558
- C0HJV5 (Cytoinsectotoxin-3): located in, EXP PMID:27287558
- Q1ELU4 (M-zodatoxin-Lt4b): located in, EXP PMID:16735513; located in, EXP PMID:27287558
- B3EWF3 (Latartoxin-1b): located in, EXP PMID:23088912; located in, EXP PMID:27287558
- Q1ELU7 (M-zodatoxin-Lt6a/c): located in, EXP PMID:27287558
- Q1ELU5 (M-zodatoxin-Lt4a): located in, EXP PMID:16735513; located in, EXP PMID:27287558
- cit 1-11 (M-zodatoxin-Lt8h): located in, IDA PMID:18215128
- cit 1-8 (M-zodatoxin-Lt8g): located in, IDA PMID:18215128; located in, EXP PMID:27287558
- C0HJV7 (Met-lysine-1a): located in, EXP PMID:27287558
- C0HJV6 (Cytoinsectotoxin-4): located in, EXP PMID:27287558
- cit 1-2 (M-zodatoxin-Lt8b): located in, EXP PMID:27287558; located in, ISS PMID:18215128
- cit 1-7 (M-zodatoxin-Lt8f): located in, IDA PMID:18215128; located in, EXP PMID:27287558
- B3EWF4 (Latartoxin-2a): located in, EXP PMID:27287558; located in, EXP PMID:23088912
- C0HJV4 (Cytoinsectotoxin-2c): located in, EXP PMID:27287558
- Q1ELU2 (M-zodatoxin-Lt3b): located in, EXP PMID:27287558

venom-mediated pore formation in membrane of another organism (biological process, GO:0044471)
- cit 1-1: involved in, IDA PMID:18215128
- cit 1-11: involved in, IDA PMID:18215128
- cit 1-8: involved in, IDA PMID:18215128
- cit 1-7: involved in, IDA PMID:18215128

Organism: Lachesana tarabaevi
